Gene set: PMC1592643__F3
Species: Homo sapiens
Database: Harmonizome dataset PFOCR Pathway Figure Associations 2023
Description: An altered balance of proapoptotic and antiapoptotic molecules in trauma patients' T cells could indicate specifically increased vulnerability to apoptotic depletion (Pathway Figure Optical Character Recognition, )
Study: PMC1592643
Link: https://pfocr.wikipathways.org/figures/PMC1592643__F3.html
Set type: pathway

Genes (17):
FAS, BAD, HTRA2, DAPK3, GAS2, ROCK1, ENDOG, TNFRSF25, APAF1, DAPK2, CAD, TP53, FAF1, DIABLO, CD27, BID, TNF
